Organism: Homo sapiens
Source: GenCC gene-disease validity submissions

Genes (1):
- COPB2 (coat protein complex I subunit beta 2): moderate (autosomal dominant, Ambry Genetics); strong (autosomal dominant, Labcorp Genetics (formerly Invitae)) PMID:34450031; strong (autosomal dominant, G2P) PMID:34450031

Disease: osteoporosis, childhood- or juvenile-onset, with developmental delay
Identifier: MONDO:0859253
